interleukin-17A-mediated signaling pathway
Homo sapiens, Gene Ontology annotations

The series of molecular signals initiated by interleukin-17A binding to its receptor on the surface of a target cell, and ending with the regulation of a downstream cellular process, e.g. transcription.

Identifier: GO:0038173
Synonyms: IL-17A-mediated signaling pathway; IL17A signaling pathway; interleukin-17A-mediated signalling pathway
Parent terms: is a cytokine-mediated signaling pathway
Aspect: biological process
Evidence codes: IDA direct assay; IEA electronic annotation

Genes annotated directly (6):
- TRAF3IP2 (TRAF3 interacting protein 2): involved in, IDA PMID:17277779; IDA PMID:19825828; IEA
- MAP3K7 (mitogen-activated protein kinase kinase kinase 7): involved in, IDA PMID:31376257
- IL17A (interleukin 17A): involved in, IDA PMID:12297109
- IL17RA (interleukin 17 receptor A): involved in, IDA PMID:9367539
- TRAF6 (TNF receptor associated factor 6): involved in, IDA PMID:35183823
- IL17RC (interleukin 17 receptor C): involved in, IDA PMID:20554964
